Organism: Homo sapiens
Source: ChEA3 tissue library, skin
Content: genes co-expressed with the factor in samples of this tissue

Co-expressed genes (300):
SNRPN ERC2 AASS MSANTD3-TMEFF1 USP44 L1TD1 RP11-114H24.2 MRPL57P7 BNIP3P9 LIN28A LIN28B SALL4 IGF2BP3 CCNG1 TRIM71 JAKMIP2 CECR2 NLN NR6A1 CTD-2561J22.2 UGP2 UNC5D BEND4 ZFP42 CRIPTO
GABRB3 VASH2 TUNAR DNMT3B RP5-1155K23.4 POLR3G CRIP3 FXYD7 ZNF146 ADD2 MSH2 ZNF93 TERF1 ACVR2B ANKRD18CP RP11-328C8.2 LDHB GRID2 VRTN KLHDC7A TET1 KLHL23 SCG5 SEPHS1 RIMS4
GALNT17 ARID3B NPM1 IGF2BP1 VAT1L CRYGEP RP5-984P4.1 KLKB1 STARP1 PIF1 TAFA4 PSIP1 WNK3 GABRA5 RP11-219G17.6 IGSF1 FGFR4 SYT6 PROKR1 KIF1A CAMKV CNMD SPDYE20P PHC1 RP11-317F20.2
DGKK ZIC5 CHST4 PRDM14 GMPS PRM1 RP11-162D9.1 AADACL4 CEBPZ NMRK2 ZNF730 ZDHHC22 NLGN4X SLC2A3 SLC7A3 PHC1P1 NANOG OTX2 ZNF724 ZIC3 SYT1 TMEM132B LARP7 PODXL BNIP3P17
ZNF695 TMEM167A ZFP2 FZD5 AC124312.1 PIPOX TEX15 VWDE KIF5C SCG3 BUB1B IPO5 RP11-554D14.2 RP11-420K14.3 MYCLP1 LL0XNC01-16G2.1 ZDHHC19 SALL2 FAM169A UNC13A CTD-3193K9.1 NUDCD1 SINHCAF CNTNAP2 ZSCAN10
CENPVL1 RP11-141O19.1 RP11-93I21.2 RP11-240B13.2 B3GALT1 AC007327.6 YBX2 BCAT1 NIPSNAP1 KCNG3 DPPA4 GULP1 CALN1 RCOR2 XRCC5 CHCHD3 RP11-129B9.1 KIRREL2 RAB17 PIM2 RP1-302G2.5 ZNF607 NAP1L3 ERVMER34-1 APELA
ANOS1 RP3-337H4.6 SCN5A RIMKLA PDZD4 MCRIP2P1 LRFN2 LHFPL4 IGSF21 SET ZMYM1 PAICS ZNF732 SCML2 CBS HSP90AB1 RPL39L JARID2 STRBP RP11-428G5.1 USP28 ZNF551 GDF3 ZNF560 SCN4A
OGDHL JADE1 CDCA7L RP11-697H9.5 TP53TG3 ZNF253 RP11-277E18.2 GFPT2 CD200 CDC123 CLDN6 PHF21B SYT13 MDH1 AC027612.4 C13orf42 GPR176 SYT4 CCDC92B RP11-520B13.8 ZNF92 RASL11B LRP6 SLC39A10 H1-6
KCTD9P2 ZIC2 FAM131B LAPTM4B RAB39A SRBD1 AC011406.2 ORC1 CBX2 RP11-255A11.4 BNIP3P22 DPEP3 RND2 ADCYAP1R1 PCYT1B PRELID3BP1 CACNG5 PCDH11X SLC16A1 UCMA GRPR ART5 PROM1 ZNF90 ALPL
PDE9A JPH3 ALDH1A1 MSX2P1 CRYGB PRDX1 RP11-168P6.2 GAL3ST3 ROR1 OR3A2 TMEM178B RP11-192M23.1 SUPT20HL2 HTR7 RP11-524C21.1 RTN4IP1 FAM220CP LRRC3B SCAMP5 NKAIN1 SLC2A14 RP11-467L19.8 RPL9P29 DCP2 USO1
CSE1L TNNI3 BEX3 FRAS1 ATCAY IL17RD TUBB2B DAZL RPSAP38 DCAF13 HSPE1 RP11-479O9.3 MRPS21P2 LA16C-349E11.1 RIBC1 SOX4 CD24 ANKRD24 TACR3 ZNF678 SEMA6A RP11-760D2.7 ABCB10P1 ORC3 CTD-2224J9.4
CALB1 PIWIL2 TBX22 N4BP3 TDRP GABRA3 CHEK1 JPH4 TRIM24 GLDC ST8SIA3 ITLN2 HNRNPCL4 PGAM1 RP11-284L19.1 DLGAP5 HSPD1 ZNF525 PRSS44P GPR63 PROKR2 FAM124A BCCIP GABRQ ENTREP2

Transcription factor: ZNF883 (zinc finger protein 883)
